GO term: eye pigmentation
Species: Rattus norvegicus
Database: Gene Ontology annotations
Description: Establishment of a pattern of pigment in the eye of an organism.
Identifier: GO:0048069
Parent terms: is a developmental pigmentation
Child terms with annotated genes: eye pigment metabolic process (1)
Aspect: biological process
Evidence codes: IEA electronic annotation; ISO sequence orthology

Genes annotated directly (4):
- Bloc1s6 (biogenesis of lysosomal organelles complex 1 subunit 6): involved in, IEA
- Gabrb3 (gamma-aminobutyric acid type A receptor subunit beta 3): acts upstream of or within, ISO
- Hps1 (HPS1, biogenesis of lysosomal organelles complex 3 subunit 1): acts upstream of or within, ISO | involved in, ISO
- Vhl (von Hippel-Lindau tumor suppressor): acts upstream of or within, ISO

Genes annotated directly: involved in, ISO (4):
AABR07028902.1, Atp6ap2, Hps3, Lyst

Genes annotated directly: involved in, IEA; ISO (4):
- Tyr (tyrosinase)
- Rab38 (RAB38, member RAS oncogene family)
- Dct (dopachrome tautomerase)
- Tyrp1 (tyrosinase-related protein 1)

Further genes annotated to more specific terms (1):
Grk3
